GATA2 20887958 ChIP-Seq HPC-7 Mouse
Mus musculus, Enrichr library ChEA 2022

Study: PMID:20887958
Set type: target genes near binding peaks of a transcription factor in ChIP experiments
Resource: https://maayanlab.cloud/chea3/

Genes (1324):
Grp, Aars2, Abat, Abcc1, Abce1, Abcg1, Abcg2, Abcg4, Abcg5, Abhd2, Ablim3, Abo, Acap3, Acbd3, Accsl, Ache, Acot4, Acox2, Acsf3, Acsm5, Adam18, Adam23, Adamts4, Adamts5, Adamtsl2,
Adamtsl5, Adap1, Adat1, Add3, Adm2, Adpgk, Adprhl1, Adra2a, Aff4, Agps, Aip, Akap3, Akap5, Akap8l, Alad, Aldh16a1, Aldh1l1, Aldh7a1, Alg5, Alkbh2, Alox5ap, Alpk3, Ammecr1l, Amz1, Amz2,
Angel2, Ankmy2, Ankrd13a, Ankrd27, Ankrd48, Ankrd49, Ankrd61, Ankrd9, Anp32b, Antxr2, Ap1m1, Ap3b1, Hap1, Apoe, Apol6, Aqp7, Arap1, Arap3, Arf3, Arhgap15, Arhgap18, Arhgap23, Arhgap27, Arhgap28, Arhgdib,
Arhgef16, Arhgef7, Arl6ip5, Arl9, Armc9, Arpc2, Arpp21, Arrb1, Arrdc5, Arsa, Art4, Arv1, Asb1, Asb17, Bnc1, Atad5, Atf3, Atf6, Atf7, Atl2, Atp10a, Atp13a1, Atp13a2, Atp1a2, Atp1a3,
Atp1b1, Atp1b3, Atp2a3, Atp6v0a2, Atp8a2, Atxn7, Auh, Axin1, B3galt5, B3galt6, B3gnt2, B9d2, Bahcc1, Bak1, Banp, Barhl2, Basp1, Bbx, Bcas1, Bcdin3d, Bcl2l1, Bcl3, Bcl9, Begain, Best1,
Bfsp1, Bin3, Bmp8a, Bms1, Bok, Brca1, Brd2, Brf2, Brms1l, Bst2, Btbd16, Btbd17, Btbd9, Btg2, Btnl9, Bysl, C1qa, C2, C3ar1, Cab39, Cables2, Cabp7, Cacna1s, Cage1, Calcoco1,
Calr, Calr3, Camk1, Camkv, Cand2, Canx, Capza2, Cpb1, Card14, Cars2, Casp9, Cbfa2t3, Cbx2, Ccdc12, Ccdc158, Ccdc27, Ccdc50, Ccdc74a, Ccdc9, Ccdc93, Ccl1, Ccl17, Ccl5, Ccl7, Ccnd3,
Ccnf, Ccr3, Ccr7, Ccrl2, Cct6b, Cct8, Cd164, Cd164l2, Cd19, Cd244a, Cd274, Cd28, Cd300lf, Cd34, Cd4, Cd48, Cd63, Cd81, Cd84, Cdan1, Cdc123, Cdc14a, Cdc26, Cdc37, Cdc42ep1,
Cdc42ep2, Cdc50b, Cdc5l, Cdcp2, Cdh5, Cdk15, Cdk18, Cdkn1a, Cdkn1b, Cdkn2d, Cebpe, Cela1, Celf5, Cenpn, Cep170, Cep68, Cep70, Cercam, Cfap263, Cgrrf1, Chac1, Chd1l, Chd9, Chek1, Chek2,
Chmp4c, Chmp6, Chrdl2, Chrna4, Chst10, Cic, Cish, Ciz1, Cldn14, Cldn7, Clec16a, Clec1a, Clec4d, Clec4g, Clic1, Clic4, Clint1, Cmas, Cmtm8, Cnksr1, Cnn2, Cnnm2, Cog1, Cog6, Col19a1,
Col5a1, Colq, Cops4, Copz1, Coro2b, Cotl1, Cox19, Cox5b, Cpne5, Cpne7, Cradd, Crb1, Crb2, Crb3, Creb3, Creb3l1, Crebbp, Creg1, Creg2, Cryaa, Crygn, Csf2rb, Ctdsp1, Ctr9, Ctss,
Cuedc1, Cwc27, Cx3cr1, Cxcl5, Cxcr2, Cxxc5, Cyp4x1, Cyth2, Dab2ip, Dad1, Dapk1, Dars2, Dbnl, Dcaf6, Dcakd, Dcps, Dctn6, Dcun1d2, Ddc, Ddhd2, Ddit4, Ddr1, Ddx18, Ddx19a, Def6,
Def8, Degs1, Dennd2c, Depdc1b, Dgkd, Dgkq, Dhrs3, Hrh2, Dimt1, Diras1, Dkkl1, Dlgap1, Dlk1, Dll1, Dll4, Dlx4, Dnaja3, Dnajb2, Dnajb8, Dnajc11, Dnajc16, Dnajc28, Dnase1, Dntt, Dock5,
Dock8, Dohh, Dok2, Dpep3, Dpp9, Drc4, Dsp, Dspp, Dstn, Dtx2, Dtymk, Dusp1, Dusp12, Dusp2, Dusp4, Dusp5, Dym, Dyrk3, E2f1, E2f2, Eaf1, Edem1, Edem3, Eeig2, Efnb2,
Egfl7, Egln3, Egr2, Ehbp1, Ehd2, Eif4h, Eif5b, Ell2, Elmo1, Elmod2, Elovl3, Eml1, Emp1, Eng, Enpp5, Entpd3, Nbl1, Epb41l2, Epgn, Epha1, Ephb2, Erbb2, Ermn, Errfi1, Esrrb,
Esyt1, Etfb, Ethe1, Etnk1, Ets2, Etv3, Eya2, Ezh1, F11r, F2r, F2rl2, F2rl3, F3, Fabp12, Fads1, Fam107b, Fam110a, Fam117a, Fam181b, Fam20b, Fam72a, Fancc, Fastkd2, Fbl, Fbln1,
Fbp1, Fbxl2, Fbxo10, Fbxo36, Fbxw8, Fes, Ffar2, Ffar3, Fgf7, Fhl2, Filip1, Fkbp15, Fkbp1a, Fkbp3, Fkbp5, Fnbp1, Fnbp1l, Fndc5, Fndc8, Foxa1, Foxc2, Foxd4, Foxs1, Fpgs, Fras1,
Frmd8, Fstl1, Furin, FUT10, Fut4, Fzd2, Fzd3, Fzd4, Fzd7, Fzd9, Gab1, Gabpb1, Gabpb2, Galnt2, Gart, Gas2, Gata1, Gata2, Gbx1, Gcg, Gchfr, Gcnt2, Gcnt4, Gemin8, Gfi1b,
Gfod1, Gfpt1, Gfra1, Ggct, Ggta1, Ghrl, Gimap6, Gin1, Glipr2, Glo1, Glp1r, Glyat, Glyctk, Gmeb1, Gmfg, Gna11, Gnaq, Gnaz, Gnb2, Gnl2, Gnptab, Gorab, Gp1ba, Gp9, Gpa33,
Gpatch8, Gpld1, Gpn3, Gpnmb, Gpr108, Gpr132, Gpr137b, Gpr171, Gpr174, Gpr183, Gpr25, Gpr45, Gpr65, Gramd4, Grap2, Grb10, Grb2, Grhl2, Grhpr, Grik1, Grip2, Grk1, Grm4, Grm6, Gsn,
Gstt1, Gtf2b, Gtf2h4, Gtf2ird2, Gucy2c, Haao, Hace1, Hagh, Havcr2, Hbq1a, Hcfc2, Hcst, Hdgf, Heg1, Hes1, Hes2, Hexa, Hexim2, Hgfac, Hhex, Hif3a, Hint1, Hivep1, Hjurp, Hlx,
Hmga2, Hmgn1, Hmgxb4, Hnrnph3, Hnrnpk, Homer3, Hoxc12, Hoxc8, Hoxd8, Hps5, Hs1bp3, Hs6st3, Hsd11b1, Hspa13, Hspa1a, Hspa1b, Hspa5, Hspb8, Hydin, Ica1, Icam2, Idh1, Ier2, Ier5l, Iffo1,
Ifitm5, Ifnar2, Ifngr2, Ift20, Igf1r, Igfbp4, Igsf8, Ikzf1, Il10, Il10ra, Il12a, Il13, Il1b, Il1r1, Il1r2, Il34, Il4, Il9r, Imp4, Impa2, Ing1, Ino80c, Inpp5d, Insig1, Ints9,
Ip6k3, Ippk, Iqcf3, Irak3, Irf2bp2, Irf6, Irf8, Irf9, Isca2, Islr2, Itga2, Itga5, Itgal, Itgb3, Itgb7, Itm2c, Itpr2, Itpripl1, Itsn1, Jag2, Jak1, Kat5, Katnal2, Kbtbd7, Kcnc1,
Kcnd3, Kcne3, Kcnh4, Elk1, Kcnj15, Kcnj2, Kcnmb1, Kcnn4, Kctd10, Kctd13, Kctd17, Kdm1b, Kdm3b, Kdm4b, Rbp2, Kif21b, Kif6, Klhdc8a, Klhl24, Klrk1, Kmo, Kpna1, Kptn, Krt18, Krt80,
Laptm5, Lat, Lcmt1, Lct, Dld, Ldlrad1, Lefty1, Lgals1, Lgals3, Lgi4, Lhfpl4, Lmf1, Lpar5, Lpcat2, Lpin2, Lpo, Lpxn, Lrfn2, Lrrc25, Lrrc49, Lrrfip2, Lsm4, Lta, Ltc4s, Ltv1,
Ly6g5c, Ly6g6f, Ly75, Lyl1, Lyzl4, Mael, Mamdc2, Man1b1, Manbal, Map2k6, Map3k14, Map3k2, Map3k5, Map3k6, Map4k4, Mapk1, Mapk10, Mapk13, Mapk14, Mapk4, Mapk8, Mapkapk2, Mapkapk3, Mas1, Mavs,
Mblac1, Mbnl1, Mboat4, Mccc2, Mcf2l, Mcfd2, Mcm3, Mcph1, Mcrs1, Med10, Med13l, Med20, Med29, Med8, Melk, Mep1a, Mettl8, Mfap4, Mgat4a, Mgst2, Micall2, Mitf, Mixl1, Mllt1, Mlxipl,
Mlycd, Mnat1, Mobp, Mon1b, Mphosph6, Mphosph9, Mpo, Mreg, Mrpl1, Mrpl14, Mrpl18, Mrpl28, Mrpl53, Mrps18a, Mrps31, Msh4, Msrb3, Mtf2, Mto1, Mttp, Muc13, Mxi1, Myh3, Myl4, Myl9,
Mylk4, Myo18a, Myo18b, Myom1, Naa16, Naaa, Naglu, Ncam1, Ncf2, Ncoa4, Ndc80, Ndufs2, Nedd4, Nek8, Neu1, Neurl3, Nfasc, Nfatc1, Nfkbil1, Nfya, Nfyb, Ngfr, Nhlh2, Ninj1, Nipal3,
Nmnat2, Nmnat3, Nmur1, Nod1, Nomo1, Notch4, Nova2, Npw, Nqo1, Nr1h4, Nr1i3, Nr2c1, Nr3c1, Nrgn, Nsmce1, Nsun3, Nt5c2, Nt5dc3, Ntn3, Nub1, Nudt16l1, Nudt7, Nupr1, Nwd1, Oas3,
Obscn, Odf4, Ogt, Oit3, Olig3, Opn3, Optc, Orai1, Orm1, Ormdl3, Otog, Otop3, Otos, Otud5, Ovol2, P2rx1, P2rx7, P2ry14, P4ha2, Padi1, Pafah2, Pak2, Pak4, Pak6, Palld,
Pan3, Paqr7, Parl, Parp16, Pax2, Pax6, Pcdh12, Pcdhgc4, Pcgf1, Pcid2, Pdc, Pdcd1, Pdcd1lg2, Pdcd4, Pdcl3, Pde10a, Pde2a, Pde4d, Pde8b, Pdgfb, Pdgfrb, Pdgfrl, Pdss1, Pdyn, Pdzk1ip1,
Pex19, Pex3, Pf4, Pfn3, Pgam1, Ggt1, Pgls, Pgp, Phactr2, Phc2, Phf12, Phf20l1, Phf21b, Phlda3, Phldb3, Pi16, Pi4ka, Picalm, Pigl, Pigp, Pik3ca, Pik3ip1, Pim1, Pip4k2c, Pip5k1a,
Pitrm1, Pkdcc, Pkig, Pknox1, Pla1a, Pla2g15, Pla2g1b, Pla2g2e, Pla2g5, Plac8, Plcb3, Plcb4, Plcd1, Plcg1, Plcxd1, Plekha4, Plekhm3, Plekho2, Plg, Plin3, Plk4, Plscr2, Plxnb3, Pmepa1, Pml,
Pmpcb, Pnpla5, Pnrc1, Pole, Polr2e, Polr3gl, Pon1, Popdc2, Pou6f1, Ppa2, Ppcdc, Ppif, Ppil1, Ppm1a, Ppm1g, Ppp1r12a, Ppp1r16a, Ppp1r9b, Ppp2cb, Ppp2r5a, Prcp, Prdm11, Prdx3, Prickle3, Prim1,
Prkag3, Prkar1a, Pkd2, Prkrip1, Prnp, Procr, Prokr1, Prr18, Prss33, Prss8, Prtg, Psma1, Psmd13, Psmd7, Ptger2, Ptger3, Ptgir, Ptgs1, Ptpn7, Ptprs, Pttg1ip, Pus7, Pus7l, Pmp22, Tns1,
Rab11b, Rab11fip1, Rab11fip3, Rab12, Rab17, Rab20, Rab27a, Rab38, Rab4a, Rabac1, Rabep2, Rabepk, Racgap1, Rad51c, Ralb, Ralbp1, Ralgapb, Ramp1, Ramp3, Rapgef3, Rarg, Rasa1, Rasal1, Rasgrp2, Rasgrp4,
Rassf6, Rassf8, Rbl2, Rbm12, Rbm27, Rbm43, Rcor1, Rd3, Rdh8, Rec8, Retn, Retsat, Rfc5, Rftn1, Rgl2, Rgs1, Rgs2, Rhag, Rhcg, Rhebl1, Rhog, Rhoh, Rictor, Rnf125, Rnf130,
Rnf138, Rnf152, Rnf166, Rnf17, Rnf180, Rnf19b, Rnf216, Rnft1, Rp9, Rpe, Rpl14, Rpp25, Rps27, Rps6ka2, Rps9, Rreb1, Rrh, Rrp8, Rsbn1l, Rsph1, Rsph6a, Rtbdn, Rtkn, Rtn4rl1, Rtn4rl2,
Rxra, S100a4, S1pr1, S1pr2, S1pr3, Samd14, Sars2, Sash3, Sbf1, Sbk2, Scamp5, Scfd2, Scgb1a1, Scn11a, Scn1b, Scpppq1, Scrib, Scrn2, Scube1, Scyl2, Sdccag8, Sec11a, Sec14l2, Sec14l3, Sec16b,
Sec22c, Sema3f, Sema4d, Sema4f, Sephs2, Sergef, Serp2, Serpinb12, Serpinb2, Serpind1, Serping1, Setd4, Sez6l, Sap130, Sft2d1, Sfxn3, Sgca, Sgcb, Sgip1, Sgsm1, Sh2b1, Sh2d3c, Sh3bgrl3, Sh3glb2, Shank3,
She, Shkbp1, Shroom3, Sik3, Sipa1l1, Sla2, Slamf1, Slc10a5, Slc11a1, Slc12a1, Slc12a3, Slc15a2, Slc16a10, Slc17a2, Slc17a4, Slc18a2, Slc22a3, Slc22a8, Slc23a2, Slc26a5, Slc26a8, Slc26a9, Slc29a4, Slc2a12, Slc2a6,
Slc30a1, Slc30a10, Slc32a1, Slc35b4, Slc35c1, Slc35f3, Slc36a2, Slc37a1, Slc41a3, Slc44a4, Slc45a3, Slc48a1, Slc4a8, Slc6a12, Slc6a18, Smad5, Smc3, Smtnl2, Snap47, Snrnp25, Snrpc, Snrpd3, Snw1, Snx14, Soat2,
Socs5, Sorcs2, Sost, Sox4, Sox5, Sp7, Spcs3, Spesp1, Spg21, Spns2, Spred1, Srcin1, Srebf2, Srm, Srrm1, Ssbp3, Ssh1, St3gal2, St7, St8sia1, Stard10, Stard6, Stard8, Stat3, Stat4,
Stat5a, Stat6, Steap3, Stil, Stip1, Stk11, Stk25, Stk40, Strbp, Strc, Stx1a, Stx1b, Stx7, Sufu, Sumf2, Susd1, Sv2c, Svep1, Sync, Synj2bp, Sytl1, Taar1, Tab1, Tab3, Tacc1,
Tacr3, Taf5l, Taf8, Taok3, Tap2, Tbc1d1, Tbc1d22b, Tbc1d24, Tbc1d30, Tbc1d9b, Tbcb, Tbcel, Tbk1, Tbl2, Tbp, Tbx21, Tcf3, Tex9, Tgfb1, Tgfbr3, Tgm4, Tgm6, Thsd1, Tinag, Tinagl1,
Tle3, Tll1, Tll2, Tlr9, Tmcc2, Tmcc3, Tmco1, Tmed4, Tmem114, Tmem116, Tmem119, Tmem135, Tmem143, Tmem151b, Tmem183a, Tmem184a, Tmem198, Tmem201, Tmem217, Tmem233, Tmem64, Tmem9, Tmod2, Tmprss7, Tmsb4x,
Tnf, Tnfaip8l1, Tnfrsf1a, Tnfsf14, Tnip3, Tnni3, Tnrc6a, Tomm20l, Tomm22, Tor1aip2, Tox2, Tpcn1, Tpm1, Tpm4, Tpst2, Tram1, Tram2, Trappc2l, Trappc5, Trappc9, Trem1, Treml1, Treml2, Treml4, Trerf1,
Trim15, Trim24, Trim26, Trim7, Trip6, Trpc3, Trrap, Tsen2, Tsg101, Tsga10, Tshz1, Tspan10, Tspan2, Tspan32, Tspan4, Tspan5, Tspo2, Ttk, Ttc1, Ttc9b, Tuba1c, Tuba4a, Tuba8, Tubg2, Twf2,
Twsg1, Txnip, Txnrd2, Uba7, Ube3b, Ubl4b, Ubox5, Ubtd1, Ubtd2, Ubxn11, Ubxn2a, Ubxn4, Ucn2, Ufsp1, Uggt1, Ugt1a5, Umodl1, Unc13a, Upp1, Uqcr10, Uqcrc2, Urm1, Uros, Usp21, Usp25,
Usp40, Usp48, Usp6nl, Utp15, Vamp8, Vash1, Vit, Vmac, Vopp1, Vps37b, Blm, Vps52, Vwa5b1, Wbp2, Wdr13, Wdr46, Wdr93, Wdtc1, Wfdc12, Wipf2, Wipi2, Wnk4, Wnt3a, Wnt6, Wscd2,
Xab2, Xkr7, Xrcc6, Ypel3, Zap70, Zbtb16, Zbtb3, Zbtb34, Zbtb42, Zcchc14, Zcchc4, Zdhhc2, Zdhhc24, Zer1, Zfand3, Zfp3, Zfp36l2, Zfp64, Zfpm1, Zfyve19, Zhx2, Zmynd8, Zpbp2, Zyx
